mannose transmembrane transport
Saccharomyces cerevisiae S288C, Gene Ontology annotations

The process in which mannose is transported across a lipid bilayer, from one side of a membrane to the other. Mannose is the aldohexose manno-hexose, the C-2 epimer of glucose. The D-(+)-form is widely distributed in mannans and hemicelluloses and is of major importance in the core oligosaccharide of N-linked oligosaccharides of glycoproteins.

Identifier: GO:0015761
Parent terms: is a hexose transmembrane transport
Aspect: biological process
Evidence codes: IEA electronic annotation; IMP mutant phenotype

Genes annotated directly (2):
- SNF3 (glucose sensor): involved in, IMP PMID:2046678
- HXT1 (hexose transporter HXT1): involved in, IMP PMID:2046678

Genes annotated directly: involved in, IEA (14):
HXT10 HXT11 HXT13 HXT15 HXT16 HXT17 HXT2 HXT3 HXT4 HXT5 HXT6 HXT7 HXT8 HXT9
